ABplpaaaaa
Caenorhabditis elegans, Alliance of Genome Resources curated wild-type expression

embryonic cell

Identifier: WBbt:0005893
Parent terms: is a embryonic cell

Genes expressed here (3):
- ten-1 (EGF-like domain-containing protein;Teneurin-1;Tox-GHH domain-containing protein): (Nematoda Life Stage, in situ reporter) PMID:15936327
- elt-6 (Transcription factor elt-6): (Nematoda Life Stage, in situ reporter) PMID:11532911
- egl-18 (Putative transcription factor egl-18): (Nematoda Life Stage, in situ reporter) PMID:11532911
